Compound: Kinome_826
Species: Homo sapiens
Database: DSigDB
Evidence: kinase inhibitor profiling, Roche panel

Targets (4):
- CDC7 (cell division cycle 7): Ki 1.58489 nM
- CLK4 (CDC like kinase 4): Ki 6.30957 nM
- GSK3A (glycogen synthase kinase 3 alpha): Ki 10.0 nM
- GSK3B (glycogen synthase kinase 3 beta): Ki 12.5893 nM
